NR2C2 (Homo sapiens): relations recorded in curated interaction databases (part 1 of 2)

NR2C2 interacts with AASDHPPT (BioGRID) [PMID 30463901]; AATF (BioGRID) [PMID 30463901]; ABCB10 (BioGRID) [PMID 30463901]; ABCD3 (BioGRID) [PMID 30463901]; ABCE1 (BioGRID) [PMID 30463901]; ABCF1 (BioGRID) [PMID 30463901]; ABCF2 (BioGRID) [PMID 30463901]; ABHD14B (BioGRID) [PMID 30463901]; ACACA (BioGRID) [PMID 30463901]; ACACB (BioGRID) [PMID 30463901]; ACADM (BioGRID) [PMID 30463901]; ACADVL (BioGRID) [PMID 30463901]; ACAT1 (BioGRID) [PMID 30463901]; ACIN1 (BioGRID) [PMID 30463901]; ACLY (BioGRID) [PMID 30463901]; ACO2 (BioGRID) [PMID 30463901]; ACOT7 (BioGRID) [PMID 30463901]; ACOT9 (BioGRID) [PMID 30463901]; ACSS1 (BioGRID) [PMID 30463901]; ACTB (BioGRID) [PMID 30463901]; ACTC1 (BioGRID) [PMID 30463901]; ACTL6A (BioGRID) [PMID 30463901]; ACTR2 (BioGRID) [PMID 30463901]; ACTR3 (BioGRID) [PMID 30463901]; ADAR (BioGRID) [PMID 30463901].
NR2C2 interacts with ADD1 (BioGRID) [PMID 30463901]; ADD2 (BioGRID) [PMID 30463901]; ADNP (BioGRID) [PMID 30463901]; AFDN (BioGRID) [PMID 26344197]; AFG3L2 (BioGRID) [PMID 30463901]; AGPAT5 (BioGRID) [PMID 30463901]; AGPS (BioGRID) [PMID 30463901]; AGRN (BioGRID) [PMID 30463901]; AHCTF1 (BioGRID) [PMID 30463901]; AHNAK (BioGRID) [PMID 30463901]; AHSA1 (BioGRID) [PMID 30463901]; AIFM1 (BioGRID) [PMID 30463901]; AIM2 (IntAct/BioGRID) [PMID 25665578]; AIMP1 (BioGRID) [PMID 30463901]; AIMP2 (BioGRID) [PMID 30463901]; AK6 (BioGRID) [PMID 30463901]; AKAP17A (BioGRID) [PMID 30463901]; AKAP8L (BioGRID) [PMID 30463901]; ALB (BioGRID) [PMID 30463901]; ALDH18A1 (BioGRID) [PMID 30463901]; ALDH4A1 (BioGRID) [PMID 30463901]; ALG5 (BioGRID) [PMID 30463901]; AMMECR1 (BioGRID) [PMID 30463901]; ANK1 (BioGRID) [PMID 30463901]; ANKRD27 (BioGRID) [PMID 30463901].
NR2C2 interacts with ANP32E (BioGRID) [PMID 30463901]; AP1M1 (BioGRID) [PMID 30463901]; AP1S1 (BioGRID) [PMID 30463901]; AP2A1 (BioGRID) [PMID 30463901]; AP2A2 (BioGRID) [PMID 30463901]; AP2M1 (BioGRID) [PMID 30463901]; AP3B1 (BioGRID) [PMID 30463901]; AP3D1 (BioGRID) [PMID 30463901]; AP3M1 (BioGRID) [PMID 30463901]; AP3S1 (BioGRID) [PMID 30463901]; APOBEC3B (BioGRID) [PMID 30463901]; APOBEC3C (BioGRID) [PMID 30463901]; APRT (BioGRID) [PMID 30463901]; AQR (BioGRID) [PMID 30463901]; AR (IntAct/DIP/BioGRID/HPRD) [PMID 10611280, 33640491]; ARCN1 (BioGRID) [PMID 30463901]; ARF3 (BioGRID) [PMID 30463901]; ARF4 (BioGRID) [PMID 30463901]; ARF5 (BioGRID) [PMID 30463901]; ARF6 (BioGRID) [PMID 30463901]; ARGLU1 (BioGRID) [PMID 30463901]; ARHGEF1 (BioGRID) [PMID 30463901]; ARHGEF2 (BioGRID) [PMID 30463901]; ARL1 (BioGRID) [PMID 30463901]; ARL2 (BioGRID) [PMID 30463901].
NR2C2 interacts with ARL6IP4 (BioGRID) [PMID 30463901]; ARMC6 (BioGRID) [PMID 30463901]; ARPC1B (BioGRID) [PMID 30463901]; ARPC4 (BioGRID) [PMID 30463901]; ASCC3 (BioGRID) [PMID 30463901]; ASF1A (BioGRID) [PMID 23602572]; ATAD3A (BioGRID) [PMID 30463901]; ATF1 (BioGRID) [PMID 30463901]; ATL3 (BioGRID) [PMID 30463901]; ATP2A2 (BioGRID) [PMID 30463901]; ATP5F1A (BioGRID) [PMID 30463901]; ATP5F1B (BioGRID) [PMID 30463901]; ATP5F1C (BioGRID) [PMID 30463901]; ATP5MF (BioGRID) [PMID 30463901]; ATP5MG (BioGRID) [PMID 30463901]; ATP6V1A (BioGRID) [PMID 30463901]; ATP6V1C1 (BioGRID) [PMID 30463901]; BAG2 (BioGRID) [PMID 30463901]; BANF1 (BioGRID) [PMID 30463901]; BAP1 (BioGRID) [PMID 30463901]; BAZ1B (BioGRID) [PMID 30463901]; BAZ2A (BioGRID) [PMID 30463901]; BCAS2 (BioGRID) [PMID 30463901]; BCCIP (BioGRID) [PMID 30463901]; BCKDHA (BioGRID) [PMID 30463901].
NR2C2 interacts with BCKDHB (BioGRID) [PMID 30463901]; BDH1 (BioGRID) [PMID 30463901]; BLVRA (BioGRID) [PMID 30463901]; BLVRB (BioGRID) [PMID 30463901]; BMP2K (BioGRID) [PMID 30463901]; BMS1 (BioGRID) [PMID 30463901]; BOP1 (BioGRID) [PMID 30463901]; BRD9 (BioGRID) [PMID 30463901]; BRIX1 (BioGRID) [PMID 30463901]; BTF3 (BioGRID) [PMID 30463901]; BTK (BioGRID) [PMID 30463901]; BUB3 (BioGRID) [PMID 30463901]; BUD31 (BioGRID) [PMID 30463901]; BZW1 (BioGRID) [PMID 30463901]; C19orf47 (BioGRID) [PMID 30463901]; C1QBP (BioGRID) [PMID 30463901]; C1orf35 (BioGRID) [PMID 30463901]; CA1 (BioGRID) [PMID 30463901]; CA2 (BioGRID) [PMID 30463901]; CAAP1 (BioGRID) [PMID 30463901]; CACTIN (BioGRID) [PMID 30463901]; CACYBP (BioGRID) [PMID 30463901]; CAD (BioGRID) [PMID 30463901]; CALR (BioGRID) [PMID 30463901]; CAND1 (BioGRID) [PMID 30463901].
NR2C2 interacts with CANX (BioGRID) [PMID 30463901]; CAPZA2 (BioGRID) [PMID 30463901]; CARM1 (BioGRID) [PMID 30463901]; CASC3 (BioGRID) [PMID 30463901]; CBLB (IntAct/DIP) [PMID 19815501]; CBS (BioGRID) [PMID 30463901]; CBX1 (BioGRID) [PMID 30463901]; CBX3 (BioGRID) [PMID 30463901, 34079125]; CBX5 (BioGRID) [PMID 30463901]; CCAR1 (BioGRID) [PMID 30463901]; CCAR2 (BioGRID) [PMID 30463901]; CCDC12 (BioGRID) [PMID 30463901]; CCDC47 (BioGRID) [PMID 30463901]; CCDC71 (BioGRID) [PMID 30463901]; CCL24 (IntAct) [PMID 33179750]; CCNT1 (BioGRID) [PMID 30463901]; CCT2 (BioGRID) [PMID 30463901]; CCT3 (BioGRID) [PMID 30463901]; CCT4 (BioGRID) [PMID 30463901]; CCT5 (BioGRID) [PMID 30463901]; CCT6A (BioGRID) [PMID 30463901]; CCT8 (BioGRID) [PMID 30463901]; CD2AP (IntAct/BioGRID) [PMID 18654987]; CD70 (IntAct/BioGRID) [PMID 28514442, 33961781]; CDC27 (BioGRID) [PMID 30463901].
NR2C2 interacts with CDC37 (BioGRID/HPRD) [PMID 14743216, 30463901]; CDC40 (BioGRID) [PMID 30463901]; CDC5L (BioGRID) [PMID 30463901]; CDK1 (BioGRID) [PMID 30463901]; CDK11B (BioGRID) [PMID 30463901]; CDK2 (BioGRID) [PMID 30463901]; CDKAL1 (BioGRID) [PMID 30463901]; CDKN2A (BioGRID) [PMID 30463901]; CDKN2AIP (BioGRID) [PMID 30463901]; CDYL (BioGRID) [PMID 30463901]; CEBPZ (BioGRID) [PMID 30463901]; CELF1 (BioGRID) [PMID 30463901]; CELF2 (BioGRID) [PMID 30463901]; CEP85 (BioGRID) [PMID 30463901]; CFAP20 (BioGRID) [PMID 30463901]; CFL1 (BioGRID) [PMID 30463901]; CGAS (BioGRID) [PMID 30463901]; CHAF1A (BioGRID) [PMID 30463901]; CHD1 (BioGRID) [PMID 30463901]; CHD1L (BioGRID) [PMID 30463901]; CHD2 (BioGRID) [PMID 30463901]; CHD4 (BioGRID) [PMID 21670149, 30463901]; CHD6 (BioGRID) [PMID 30463901]; CHD7 (BioGRID) [PMID 30463901]; CHD8 (BioGRID) [PMID 30463901].
NR2C2 interacts with CHERP (BioGRID) [PMID 30463901]; CHORDC1 (BioGRID) [PMID 30463901]; CHUK (HPRD) [PMID 12547194]; CIC (BioGRID) [PMID 29844126]; CLK2 (BioGRID) [PMID 30463901]; CLN6 (BioGRID) [PMID 30463901]; CLPX (BioGRID) [PMID 30463901]; CLTC (BioGRID) [PMID 30463901]; CMPK1 (BioGRID) [PMID 30463901]; CNDP2 (BioGRID) [PMID 30463901]; COIL (BioGRID) [PMID 30463901]; COL18A1 (BioGRID) [PMID 30463901]; COMMD4 (BioGRID) [PMID 30463901]; COPA (BioGRID) [PMID 30463901]; COPB1 (BioGRID) [PMID 30463901]; COPG1 (BioGRID) [PMID 30463901]; COPG2 (BioGRID) [PMID 30463901]; CPNE3 (BioGRID) [PMID 30463901]; CPSF2 (BioGRID) [PMID 30463901]; CPSF3 (BioGRID) [PMID 30463901]; CPSF6 (BioGRID) [PMID 30463901]; CRNKL1 (BioGRID) [PMID 30463901]; CRYBG1 (BioGRID) [PMID 30463901]; CS (BioGRID) [PMID 30463901]; CSDE1 (BioGRID) [PMID 30463901].
NR2C2 interacts with CSNK2A1 (BioGRID) [PMID 30463901]; CSNK2A2 (BioGRID) [PMID 30463901]; CSNK2B (BioGRID) [PMID 30463901]; CTBP1 (BioGRID) [PMID 30463901]; CTBP2 (BioGRID) [PMID 30463901]; CTNNBL1 (BioGRID) [PMID 30463901]; CTPS1 (BioGRID) [PMID 30463901]; CTR9 (BioGRID) [PMID 30463901]; CUL4A (BioGRID) [PMID 30463901]; CUL4B (BioGRID) [PMID 24703702]; CWC15 (BioGRID) [PMID 30463901]; CWC22 (BioGRID) [PMID 30463901]; CXCL3 (IntAct) [PMID 33179750]; DAP3 (BioGRID) [PMID 30463901]; DARS1 (BioGRID) [PMID 30463901]; DARS2 (BioGRID) [PMID 30463901]; DBT (BioGRID) [PMID 30463901]; DCAF1 (BioGRID) [PMID 24703702]; DCAF13 (BioGRID) [PMID 30463901]; DCAF7 (BioGRID) [PMID 30463901]; DCK (BioGRID) [PMID 30463901]; DDB1 (BioGRID) [PMID 24703702]; DDOST (BioGRID) [PMID 30463901]; DDX1 (BioGRID) [PMID 30463901]; DDX10 (BioGRID) [PMID 30463901].
NR2C2 interacts with DDX17 (BioGRID) [PMID 30463901]; DDX18 (BioGRID) [PMID 30463901]; DDX19A (BioGRID) [PMID 30463901]; DDX20 (BioGRID) [PMID 30463901]; DDX21 (BioGRID) [PMID 30463901]; DDX23 (BioGRID) [PMID 30463901]; DDX24 (BioGRID) [PMID 30463901]; DDX27 (BioGRID) [PMID 30463901]; DDX31 (BioGRID) [PMID 30463901]; DDX39A (BioGRID) [PMID 30463901]; DDX39B (BioGRID) [PMID 30463901]; DDX3X (BioGRID) [PMID 30463901]; DDX3Y (BioGRID) [PMID 30463901]; DDX41 (BioGRID) [PMID 30463901]; DDX43 (BioGRID) [PMID 30463901]; DDX46 (BioGRID) [PMID 30463901]; DDX47 (BioGRID) [PMID 30463901]; DDX5 (BioGRID) [PMID 30463901]; DDX50 (BioGRID) [PMID 30463901]; DDX52 (BioGRID) [PMID 30463901]; DDX54 (BioGRID) [PMID 30463901]; DDX56 (BioGRID) [PMID 30463901]; DDX6 (BioGRID) [PMID 30463901]; DECR1 (BioGRID) [PMID 30463901]; DEK (BioGRID) [PMID 30463901].
NR2C2 interacts with DERL1 (BioGRID) [PMID 30463901]; DHCR7 (BioGRID) [PMID 30463901]; DHFR (BioGRID) [PMID 30463901]; DHX15 (BioGRID) [PMID 30463901]; DHX16 (BioGRID) [PMID 30463901]; DHX30 (BioGRID) [PMID 30463901]; DHX36 (BioGRID) [PMID 30463901]; DHX37 (BioGRID) [PMID 30463901]; DHX38 (BioGRID) [PMID 30463901]; DHX9 (BioGRID) [PMID 30463901]; DIAPH1 (BioGRID) [PMID 30463901]; DIDO1 (BioGRID) [PMID 30463901]; DIMT1 (BioGRID) [PMID 30463901]; DIS3 (BioGRID) [PMID 30463901]; DKC1 (BioGRID) [PMID 30463901]; DLD (BioGRID) [PMID 30463901]; DNAJA3 (BioGRID) [PMID 30463901]; DNAJB1 (BioGRID) [PMID 30463901, 33957083]; DNAJB6 (BioGRID) [PMID 30463901]; DNAJC11 (BioGRID) [PMID 30463901]; DNM1L (BioGRID) [PMID 30463901]; DNM2 (BioGRID) [PMID 30463901]; DNMT1 (BioGRID) [PMID 21670149, 30463901]; DNTTIP2 (BioGRID) [PMID 30463901]; DOHH (BioGRID) [PMID 30463901].
NR2C2 interacts with DOT1L (BioGRID) [PMID 35850772]; DPM1 (BioGRID) [PMID 30463901]; DPY30 (BioGRID) [PMID 30463901]; DRG1 (BioGRID) [PMID 30463901]; DRG2 (BioGRID) [PMID 30463901]; DVL2 (BioGRID) [PMID 30463901]; DVL3 (BioGRID) [PMID 30463901]; DYNC1H1 (BioGRID) [PMID 30463901]; DYNLL1 (BioGRID) [PMID 30463901]; DYNLL2 (BioGRID) [PMID 30463901]; DYNLT1 (BioGRID) [PMID 30463901]; EBNA1BP2 (BioGRID) [PMID 30463901]; ECH1 (BioGRID) [PMID 30463901]; ECHDC1 (BioGRID) [PMID 30463901]; ECHS1 (BioGRID) [PMID 30463901]; EED (IntAct/BioGRID) [PMID 26496610]; EEF1A1 (BioGRID) [PMID 30463901]; EEF1A2 (BioGRID) [PMID 30463901]; EEF1B2 (BioGRID) [PMID 30463901]; EEF1D (BioGRID) [PMID 30463901]; EEF1G (BioGRID) [PMID 30463901]; EEF2 (BioGRID) [PMID 30463901]; EFTUD2 (BioGRID) [PMID 30463901]; EIF2AK2 (BioGRID) [PMID 30463901]; EIF2B3 (BioGRID) [PMID 30463901].
NR2C2 interacts with EIF2B4 (BioGRID) [PMID 30463901]; EIF2S1 (BioGRID) [PMID 30463901]; EIF2S2 (BioGRID) [PMID 30463901]; EIF2S3 (BioGRID) [PMID 30463901]; EIF3A (BioGRID) [PMID 30463901]; EIF3B (BioGRID) [PMID 30463901]; EIF3CL (BioGRID) [PMID 30463901]; EIF3D (BioGRID) [PMID 30463901]; EIF3E (BioGRID) [PMID 30463901]; EIF3F (BioGRID) [PMID 30463901]; EIF3G (BioGRID) [PMID 30463901]; EIF3I (BioGRID) [PMID 30463901]; EIF3K (BioGRID) [PMID 30463901]; EIF3L (BioGRID) [PMID 30463901]; EIF3M (BioGRID) [PMID 30463901]; EIF4A1 (BioGRID) [PMID 30463901]; EIF4A2 (BioGRID) [PMID 30463901]; EIF4A3 (BioGRID) [PMID 30463901]; EIF4G1 (BioGRID) [PMID 30463901]; EIF5A (BioGRID) [PMID 30463901]; EIF5B (BioGRID) [PMID 30463901]; EIF6 (BioGRID) [PMID 30463901]; ELAVL1 (BioGRID) [PMID 30463901]; ELF2 (IntAct/BioGRID) [PMID 35140242]; ELK3 (IntAct/BioGRID) [PMID 35140242].
NR2C2 interacts with ELOB (BioGRID) [PMID 30463901]; EMD (BioGRID) [PMID 30463901]; EMSY (BioGRID) [PMID 30463901]; ENO1 (BioGRID) [PMID 30463901]; EP400 (BioGRID) [PMID 30463901]; EPRS1 (BioGRID) [PMID 30463901]; ERCC2 (BioGRID) [PMID 30463901]; ERGIC2 (BioGRID) [PMID 30463901]; ERI1 (BioGRID) [PMID 30463901]; ERLIN1 (BioGRID) [PMID 30463901]; ESR1 (BioGRID/HPRD) [PMID 11844790]; ESS2 (BioGRID) [PMID 30463901]; ESYT1 (BioGRID) [PMID 30463901]; ESYT2 (BioGRID) [PMID 30463901]; ETF1 (BioGRID) [PMID 30463901]; ETFA (BioGRID) [PMID 30463901]; ETFB (BioGRID) [PMID 30463901]; ETV3 (IntAct/BioGRID) [PMID 35140242]; EWSR1 (BioGRID) [PMID 30463901]; FADS2 (BioGRID) [PMID 30463901]; FAM111A (BioGRID) [PMID 30463901]; FAM120A (BioGRID) [PMID 30463901]; FAM133B (BioGRID) [PMID 30463901]; FAM83H (BioGRID) [PMID 30463901]; FAM98A (BioGRID) [PMID 30463901].
NR2C2 interacts with FAM98B (BioGRID) [PMID 30463901]; FAR1 (BioGRID) [PMID 30463901]; FARSA (BioGRID) [PMID 30463901]; FARSB (BioGRID) [PMID 30463901]; FASN (BioGRID) [PMID 30463901]; FASTKD2 (BioGRID) [PMID 30463901]; FASTKD5 (BioGRID) [PMID 30463901]; FAU (BioGRID) [PMID 30463901]; FBL (BioGRID) [PMID 30463901]; FBXO7 (BioGRID) [PMID 30463901]; FCF1 (BioGRID) [PMID 30463901]; FDFT1 (BioGRID) [PMID 30463901]; FECH (BioGRID) [PMID 30463901]; FEN1 (BioGRID) [PMID 30463901]; FERMT3 (BioGRID) [PMID 30463901]; FEV (IntAct/BioGRID) [PMID 35140242]; FH (BioGRID) [PMID 30463901]; FKBP5 (BioGRID/HPRD) [PMID 14743216, 30463901]; FLNA (BioGRID) [PMID 30463901]; FMO2 (BioGRID) [PMID 22242598]; FOXL1 (IntAct/BioGRID) [PMID 25609649]; FOXRED1 (BioGRID) [PMID 30463901]; FRG1 (BioGRID) [PMID 30463901]; FSCN1 (BioGRID) [PMID 30463901]; FTSJ3 (BioGRID) [PMID 30463901].
NR2C2 interacts with FUBP1 (BioGRID) [PMID 30463901]; FUBP3 (BioGRID) [PMID 30463901]; FUS (BioGRID) [PMID 30463901]; FXR1 (BioGRID) [PMID 30463901]; FXR2 (BioGRID) [PMID 30463901]; G6PC3 (BioGRID) [PMID 30463901]; GABPA (BioGRID) [PMID 30463901]; GANAB (BioGRID) [PMID 30463901]; GAPDH (BioGRID) [PMID 30463901]; GAR1 (BioGRID) [PMID 30463901]; GARS1 (BioGRID) [PMID 30463901]; GART (BioGRID) [PMID 30463901]; GATA2 (BioGRID) [PMID 30463901]; GATAD2A (BioGRID) [PMID 30463901]; GCDH (BioGRID) [PMID 30463901]; GCLM (BioGRID) [PMID 30463901]; GCN1 (BioGRID) [PMID 30463901]; GEMIN5 (BioGRID) [PMID 30463901]; GFI1B (BioGRID) [PMID 30463901]; GLRX5 (BioGRID) [PMID 30463901]; GLUD1 (BioGRID) [PMID 30463901]; GMEB2 (BioGRID) [PMID 30463901]; GMPS (BioGRID) [PMID 30463901]; GNAI2 (BioGRID) [PMID 30463901]; GNL2 (BioGRID) [PMID 30463901].
NR2C2 interacts with GNL3 (BioGRID) [PMID 30463901]; GPALPP1 (BioGRID) [PMID 30463901]; GPATCH4 (BioGRID) [PMID 30463901]; GPN3 (BioGRID) [PMID 30463901]; GRHL1 (IntAct) [PMID 35013237]; GRSF1 (BioGRID) [PMID 30463901]; GRWD1 (BioGRID) [PMID 30463901]; GSE1 (BioGRID) [PMID 30463901]; GSK3A (BioGRID) [PMID 30463901]; GSPT1 (BioGRID) [PMID 30463901]; GSTK1 (BioGRID) [PMID 30463901]; GSTM3 (BioGRID) [PMID 30463901]; GSTO1 (BioGRID) [PMID 30463901]; GTF2H2 (BioGRID) [PMID 30463901]; GTF2H4 (BioGRID) [PMID 30463901]; GTF2I (BioGRID) [PMID 30463901]; GTPBP1 (BioGRID) [PMID 30463901]; GTPBP4 (BioGRID) [PMID 30463901]; GUF1 (BioGRID) [PMID 30463901]; GYS1 (BioGRID) [PMID 30463901]; H1-0 (BioGRID) [PMID 30463901]; H1-10 (BioGRID) [PMID 30463901]; H1-2 (BioGRID) [PMID 30463901]; H1-3 (BioGRID) [PMID 30463901]; H1-4 (BioGRID) [PMID 30463901].
NR2C2 interacts with H1-5 (BioGRID) [PMID 30463901]; H1-6 (BioGRID) [PMID 30463901]; H2AC18 (BioGRID) [PMID 30463901]; H2AC19 (BioGRID) [PMID 30463901]; H2AC21 (BioGRID) [PMID 30463901]; H2AC4 (BioGRID) [PMID 30463901]; H2AC8 (BioGRID) [PMID 30463901]; H2AX (BioGRID) [PMID 30463901]; H2AZ1 (BioGRID) [PMID 30463901]; H2BC10 (BioGRID) [PMID 34079125]; H2BC18 (BioGRID) [PMID 30463901]; H2BC20P (BioGRID) [PMID 30463901]; H2BC4 (BioGRID) [PMID 34079125]; H2BC6 (BioGRID) [PMID 34079125]; H2BC7 (BioGRID) [PMID 34079125]; H2BC8 (BioGRID) [PMID 34079125]; H3-3A (BioGRID) [PMID 30463901, 36089195]; H3-3B (BioGRID) [PMID 30463901, 36089195]; H3C1 (BioGRID) [PMID 30463901, 36089195]; H3C10 (BioGRID) [PMID 30463901, 36089195]; H3C11 (BioGRID) [PMID 30463901, 36089195]; H3C12 (BioGRID) [PMID 30463901, 36089195]; H3C13 (BioGRID) [PMID 30463901]; H3C14 (BioGRID) [PMID 30463901]; H3C15 (BioGRID) [PMID 30463901].
NR2C2 interacts with H3C2 (BioGRID) [PMID 30463901, 36089195]; H3C3 (BioGRID) [PMID 30463901, 36089195]; H3C4 (BioGRID) [PMID 30463901, 36089195]; H3C6 (BioGRID) [PMID 30463901, 36089195]; H3C7 (BioGRID) [PMID 30463901, 36089195]; H3C8 (BioGRID) [PMID 30463901, 36089195]; H4C1 (BioGRID) [PMID 30463901, 30804502]; H4C11 (BioGRID) [PMID 30463901, 30804502]; H4C12 (BioGRID) [PMID 30463901, 30804502]; H4C13 (BioGRID) [PMID 30463901, 30804502]; H4C14 (BioGRID) [PMID 30463901, 30804502]; H4C15 (BioGRID) [PMID 30463901, 30804502]; H4C16 (BioGRID) [PMID 30463901, 30804502]; H4C2 (BioGRID) [PMID 30463901, 30804502]; H4C3 (BioGRID) [PMID 30463901, 30804502]; H4C4 (BioGRID) [PMID 30463901, 30804502]; H4C5 (BioGRID) [PMID 30463901, 30804502]; H4C6 (BioGRID) [PMID 30463901, 30804502]; H4C8 (BioGRID) [PMID 30463901, 30804502]; H4C9 (BioGRID) [PMID 30463901, 30804502]; HACD3 (BioGRID) [PMID 30463901]; HADHA (BioGRID) [PMID 30463901]; HADHB (BioGRID) [PMID 30463901]; HAT1 (BioGRID) [PMID 30463901]; HBA1 (BioGRID) [PMID 30463901].
NR2C2 interacts with HBA2 (BioGRID) [PMID 30463901]; HBB (BioGRID) [PMID 30463901]; HBS1L (BioGRID) [PMID 30463901]; HCFC1 (BioGRID) [PMID 30463901]; HDAC1 (BioGRID) [PMID 21670149, 30463901]; HDAC2 (BioGRID) [PMID 30463901]; HDAC3 (BioGRID) [PMID 12943985, 21670149]; HDAC4 (BioGRID) [PMID 12943985]; HEATR1 (BioGRID) [PMID 30463901]; HELZ (BioGRID) [PMID 30463901]; HIRA (BioGRID) [PMID 23602572]; HLCS (BioGRID) [PMID 30463901]; HLTF (BioGRID) [PMID 30463901]; HMBS (BioGRID) [PMID 30463901]; HMGB1 (BioGRID) [PMID 30463901]; HMGCS1 (BioGRID) [PMID 30463901]; HMGN2 (BioGRID) [PMID 30463901]; HMGN5 (BioGRID) [PMID 30463901]; HNF1A (BIND) [PMID 14988562]; HNF4A (IntAct/BioGRID/HPRD) [PMID 12522137, 35140242]; HNRNPA0 (BioGRID) [PMID 30463901]; HNRNPA1 (BioGRID) [PMID 30463901]; HNRNPA2B1 (BioGRID) [PMID 30463901]; HNRNPA3 (BioGRID) [PMID 30463901]; HNRNPAB (BioGRID) [PMID 30463901].
NR2C2 interacts with HNRNPC (BioGRID) [PMID 30463901]; HNRNPD (BioGRID) [PMID 30463901]; HNRNPDL (BioGRID) [PMID 30463901]; HNRNPF (BioGRID) [PMID 30463901]; HNRNPH1 (BioGRID) [PMID 30463901]; HNRNPH2 (BioGRID) [PMID 30463901]; HNRNPH3 (BioGRID) [PMID 30463901]; HNRNPK (BioGRID) [PMID 30463901]; HNRNPL (BioGRID) [PMID 30463901]; HNRNPM (BioGRID) [PMID 30463901]; HNRNPR (BioGRID) [PMID 30463901]; HNRNPU (BioGRID) [PMID 30463901]; HNRNPUL1 (BioGRID) [PMID 30463901]; HNRNPUL2 (BioGRID) [PMID 30463901]; HP1BP3 (BioGRID) [PMID 30463901]; HPF1 (BioGRID) [PMID 30463901]; HPGD (BioGRID) [PMID 30463901]; HPRT1 (BioGRID) [PMID 30463901]; HPSE (BioGRID) [PMID 33961781]; HSD17B10 (BioGRID) [PMID 30463901]; HSD17B12 (BioGRID) [PMID 30463901]; HSD17B4 (BioGRID) [PMID 30463901]; HSDL2 (BioGRID) [PMID 30463901]; HSP90AA1 (BioGRID/HPRD) [PMID 14743216, 22939624, 30463901]; HSP90AB1 (IntAct/BioGRID/HPRD) [PMID 14743216, 22939624, 30463901].
NR2C2 interacts with HSP90B1 (BioGRID) [PMID 30463901]; HSPA1A (BioGRID) [PMID 30463901]; HSPA1B (BioGRID) [PMID 30463901]; HSPA4 (BioGRID) [PMID 30463901]; HSPA4L (BioGRID) [PMID 30463901]; HSPA5 (BioGRID) [PMID 30463901]; HSPA7 (BioGRID) [PMID 30463901]; HSPA8 (BioGRID) [PMID 30463901]; HSPA9 (BioGRID) [PMID 30463901]; HSPB1 (BioGRID) [PMID 30463901]; HSPD1 (BioGRID) [PMID 30463901]; HSPH1 (BioGRID) [PMID 30463901]; HUWE1 (BioGRID) [PMID 30463901]; HYOU1 (BioGRID) [PMID 30463901]; IARS1 (BioGRID) [PMID 30463901]; IDH2 (BioGRID) [PMID 30463901]; IDH3A (BioGRID) [PMID 30463901]; IDI1 (BioGRID) [PMID 30463901]; IFNA16 (IntAct) [PMID 33179750]; IFNA8 (IntAct) [PMID 33179750]; IFRD2 (BioGRID) [PMID 30463901]; IGF2BP1 (BioGRID) [PMID 30463901]; IGF2BP2 (BioGRID) [PMID 30463901]; IGF2BP3 (BioGRID) [PMID 30463901]; IKBKB (HPRD) [PMID 12547194].
NR2C2 interacts with IKZF1 (BioGRID) [PMID 30463901]; IL17A (IntAct) [PMID 33179750]; IL17F (IntAct) [PMID 33179750]; IL20 (IntAct) [PMID 33179750]; IL25 (IntAct) [PMID 33179750]; IL31 (IntAct) [PMID 33179750]; ILF2 (BioGRID) [PMID 30463901]; ILF3 (BioGRID) [PMID 30463901]; ILVBL (BioGRID) [PMID 30463901]; IMP3 (BioGRID) [PMID 30463901]; IMP4 (BioGRID) [PMID 30463901]; IMPDH2 (BioGRID) [PMID 30463901]; ING2 (BioGRID) [PMID 30463901]; INTS1 (BioGRID) [PMID 30463901]; INTS3 (BioGRID) [PMID 30463901]; IPO11 (BioGRID) [PMID 30463901]; IPO4 (BioGRID) [PMID 30463901]; IPO9 (BioGRID) [PMID 30463901]; IQSEC1 (BioGRID) [PMID 30463901]; IRAK1 (IntAct) [PMID 26752465]; IRAK1BP1 (BioGRID) [PMID 30463901]; IRF8 (IntAct/BioGRID) [PMID 35140242]; ISY1 (BioGRID) [PMID 30463901]; ITIH4 (BioGRID) [PMID 30463901]; ITPK1 (BioGRID) [PMID 30463901].
NR2C2 interacts with ITSN2 (BioGRID) [PMID 22558309]; JAZF1 (IntAct/BioGRID/HPRD) [PMID 15302918, 31281901, 33961781, 35016035]; JMJD6 (BioGRID) [PMID 30463901]; KANSL3 (BioGRID) [PMID 30463901]; KARS1 (BioGRID) [PMID 30463901]; KCMF1 (BioGRID) [PMID 30463901]; KDM1A (IntAct/BioGRID) [PMID 21670149, 23455924, 30463901]; KDM3B (BioGRID) [PMID 30463901]; KDM5A (BioGRID) [PMID 30463901]; KEAP1 (BioGRID) [PMID 30463901]; KHSRP (BioGRID) [PMID 30463901]; KIF22 (BioGRID) [PMID 30463901]; KIF2A (BioGRID) [PMID 30463901]; KIF2C (BioGRID) [PMID 30463901]; KLF12 (IntAct/BioGRID) [PMID 35140242]; KLF15 (IntAct/BioGRID) [PMID 35016035, 35140242]; KLF16 (IntAct/BioGRID) [PMID 35140242]; KLF3 (IntAct/BioGRID) [PMID 35140242]; KLF8 (IntAct/BioGRID) [PMID 35140242]; KLF9 (IntAct/BioGRID) [PMID 35140242]; KLHL7 (IntAct/BioGRID) [PMID 26496610, 30463901]; KMT2A (BioGRID) [PMID 30463901]; KMT5C (BioGRID) [PMID 30463901]; KNOP1 (BioGRID) [PMID 30463901]; KPNA1 (BioGRID) [PMID 30463901].
NR2C2 interacts with KPNA2 (BioGRID) [PMID 30463901]; KPNA6 (BioGRID) [PMID 30463901]; KPNB1 (BioGRID) [PMID 30463901]; KRI1 (BioGRID) [PMID 30463901]; KRR1 (BioGRID) [PMID 30463901]; KRT1 (BioGRID) [PMID 30463901]; KRT10 (BioGRID) [PMID 30463901]; KRT19 (BioGRID) [PMID 30463901]; KRT2 (BioGRID) [PMID 30463901]; KRT6B (BioGRID) [PMID 30463901]; KRT9 (BioGRID) [PMID 30463901]; LAP3 (BioGRID) [PMID 30463901]; LARP1 (BioGRID) [PMID 30463901]; LARP7 (BioGRID) [PMID 30463901]; LARS1 (BioGRID) [PMID 30463901]; LAS1L (BioGRID) [PMID 30463901]; LBR (BioGRID) [PMID 30463901]; LCP1 (BioGRID) [PMID 30463901]; LDHA (BioGRID) [PMID 30463901]; LDHB (BioGRID) [PMID 30463901]; LGALS9 (BioGRID) [PMID 30463901]; LHX2 (IntAct/BioGRID) [PMID 35140242]; LHX3 (IntAct/BioGRID) [PMID 35140242]; LHX4 (IntAct/BioGRID) [PMID 35140242]; LIG1 (BioGRID) [PMID 30463901].
NR2C2 interacts with LIN54 (BioGRID) [PMID 30463901]; LLPH (BioGRID) [PMID 30463901]; LMAN1 (BioGRID) [PMID 30463901]; LMNA (BioGRID) [PMID 30463901]; LMNB1 (BioGRID) [PMID 30463901]; LONP1 (BioGRID) [PMID 30463901]; LRBA (BioGRID) [PMID 30463901]; LRIF1 (BioGRID) [PMID 30463901]; LRPPRC (BioGRID) [PMID 30463901]; LRRC40 (BioGRID) [PMID 30463901]; LRRC59 (BioGRID) [PMID 30463901]; LSM12 (BioGRID) [PMID 30463901]; LTV1 (BioGRID) [PMID 30463901]; LUC7L (BioGRID) [PMID 30463901]; LUC7L2 (BioGRID) [PMID 30463901]; LUC7L3 (BioGRID) [PMID 30463901]; LXN (BioGRID) [PMID 30463901]; LYAR (BioGRID) [PMID 30463901]; LYN (BioGRID) [PMID 30463901]; LYPLA2 (BioGRID) [PMID 30463901]; MACROH2A1 (BioGRID) [PMID 30463901]; MAD2L1 (BioGRID) [PMID 30463901]; MAGOHB (BioGRID) [PMID 30463901]; MAGT1 (BioGRID) [PMID 30463901]; MAK16 (BioGRID) [PMID 30463901].
NR2C2 interacts with MAP2K1 (BioGRID) [PMID 30463901]; MAP2K2 (BioGRID) [PMID 30463901]; MAP2K3 (BioGRID) [PMID 30463901]; MAP4 (BioGRID) [PMID 30463901]; MAPRE2 (BioGRID) [PMID 30463901]; MARS1 (BioGRID) [PMID 30463901]; MAT2A (BioGRID) [PMID 30463901]; MATR3 (BioGRID) [PMID 30463901]; MBNL1 (BioGRID) [PMID 30463901]; MBOAT7 (BioGRID) [PMID 30463901]; MCCC1 (BioGRID) [PMID 30463901]; MCCC2 (BioGRID) [PMID 30463901]; MCM2 (BioGRID) [PMID 30463901]; MCM3 (BioGRID) [PMID 30463901]; MCM4 (BioGRID) [PMID 30463901]; MCM5 (BioGRID) [PMID 30463901]; MCM6 (BioGRID) [PMID 30463901]; MCM7 (BioGRID) [PMID 30463901]; MCU (BioGRID) [PMID 30463901]; MDN1 (BioGRID) [PMID 30463901]; MED19 (BioGRID) [PMID 30463901]; MEIOC (BioGRID) [PMID 30463901]; MEPCE (BioGRID) [PMID 30463901]; METAP1 (BioGRID) [PMID 30463901]; METAP2 (BioGRID) [PMID 30463901].
NR2C2 interacts with METTL13 (BioGRID) [PMID 30463901]; MFAP1 (BioGRID) [PMID 30463901]; MGST1 (BioGRID) [PMID 30463901]; MIB1 (BioGRID) [PMID 30463901]; MIS18A (BioGRID) [PMID 30463901]; MKI67 (IntAct/BioGRID) [PMID 26949251, 30463901]; MLF2 (BioGRID) [PMID 30463901]; MORC3 (BioGRID) [PMID 30463901]; MOV10 (BioGRID) [PMID 30463901]; MPDU1 (BioGRID) [PMID 30463901]; MPHOSPH10 (BioGRID) [PMID 30463901]; MPP1 (BioGRID) [PMID 30463901]; MRE11 (BioGRID) [PMID 30463901]; MRPL1 (BioGRID) [PMID 30463901]; MRPL16 (BioGRID) [PMID 30463901]; MRPL22 (BioGRID) [PMID 30463901]; MRPL24 (BioGRID) [PMID 30463901]; MRPL39 (BioGRID) [PMID 30463901]; MRPL4 (BioGRID) [PMID 30463901]; MRPL49 (BioGRID) [PMID 30463901]; MRPS10 (BioGRID) [PMID 30463901]; MRPS11 (BioGRID) [PMID 30463901]; MRPS12 (BioGRID) [PMID 30463901]; MRPS17 (BioGRID) [PMID 30463901]; MRPS2 (BioGRID) [PMID 30463901].
NR2C2 interacts with MRPS22 (BioGRID) [PMID 30463901]; MRPS25 (BioGRID) [PMID 30463901]; MRPS27 (BioGRID) [PMID 30463901]; MRPS31 (BioGRID) [PMID 30463901]; MRPS35 (BioGRID) [PMID 30463901]; MRPS5 (BioGRID) [PMID 30463901]; MRPS7 (BioGRID) [PMID 30463901]; MRPS9 (BioGRID) [PMID 30463901]; MRTO4 (BioGRID) [PMID 30463901]; MSH2 (BioGRID) [PMID 30463901]; MSH6 (BioGRID) [PMID 30463901]; MSMO1 (BioGRID) [PMID 30463901]; MT-ATP6 (BioGRID) [PMID 30463901]; MT-CO2 (BioGRID) [PMID 30463901]; MT-ND1 (BioGRID) [PMID 30463901]; MTA1 (BioGRID) [PMID 21670149]; MTA2 (BioGRID) [PMID 30463901]; MTDH (BioGRID) [PMID 30463901]; MTFP1 (BioGRID) [PMID 30463901]; MTHFD1 (BioGRID) [PMID 30463901]; MTHFD1L (BioGRID) [PMID 30463901]; MTPAP (BioGRID) [PMID 30463901]; MTREX (BioGRID) [PMID 30463901]; MYBBP1A (BioGRID) [PMID 30463901]; MYH10 (BioGRID) [PMID 30463901].